# UBA2

Organism: Homo sapiens
Source: miEAA, NPInter mature

microRNAs (102):
- hsa-miR-100-5p
- hsa-miR-103a-2-5p
- hsa-miR-106a-3p
- hsa-miR-107
- hsa-miR-1183
- hsa-miR-124-3p
- hsa-miR-1244
- hsa-miR-1251-5p
- hsa-miR-127-3p
- hsa-miR-1283
- hsa-miR-1297
- hsa-miR-1323
- hsa-miR-133a-3p
- hsa-miR-133b
- hsa-miR-136-3p
- hsa-miR-138-1-3p
- hsa-miR-138-2-3p
- hsa-miR-155-3p
- hsa-miR-15b-3p
- hsa-miR-181a-3p
- hsa-miR-188-3p
- hsa-miR-193b-3p
- hsa-miR-194-5p
- hsa-miR-196a-3p
- hsa-miR-204-5p
- hsa-miR-211-5p
- hsa-miR-216a-3p
- hsa-miR-224-3p
- hsa-miR-2276-3p
- hsa-miR-24-1-5p
- hsa-miR-24-2-5p
- hsa-miR-26a-2-3p
- hsa-miR-26b-3p
- hsa-miR-296-3p
- hsa-miR-302a-3p
- hsa-miR-3120-3p
- hsa-miR-3123
- hsa-miR-3144-3p
- hsa-miR-3145-3p
- hsa-miR-3168
- hsa-miR-323a-3p
- hsa-miR-330-3p
- hsa-miR-338-3p
- hsa-miR-33a-3p
- hsa-miR-33b-3p
- hsa-miR-340-3p
- hsa-miR-370-3p
- hsa-miR-371a-3p
- hsa-miR-374a-3p
- hsa-miR-375-3p
- hsa-miR-377-3p
- hsa-miR-379-3p
- hsa-miR-384
- hsa-miR-410-3p
- hsa-miR-411-3p
- hsa-miR-4277
- hsa-miR-4287
- hsa-miR-4289
- hsa-miR-4293
- hsa-miR-4328
- hsa-miR-4329
- hsa-miR-433-3p
- hsa-miR-4465
- hsa-miR-450b-3p
- hsa-miR-466
- hsa-miR-490-3p
- hsa-miR-491-3p
- hsa-miR-494-3p
- hsa-miR-496
- hsa-miR-501-3p
- hsa-miR-502-3p
- hsa-miR-506-3p
- hsa-miR-514a-3p
- hsa-miR-520d-3p
- hsa-miR-524-3p
- hsa-miR-548a-3p
- hsa-miR-548e-3p
- hsa-miR-548f-3p
- hsa-miR-548g-3p
- hsa-miR-548o-3p
- hsa-miR-548p
- hsa-miR-548x-3p
- hsa-miR-569
- hsa-miR-570-3p
- hsa-miR-582-3p
- hsa-miR-586
- hsa-miR-587
- hsa-miR-603
- hsa-miR-607
- hsa-miR-619-3p
- hsa-miR-621
- hsa-miR-623
- hsa-miR-625-3p
- hsa-miR-626
- hsa-miR-627-5p
- hsa-miR-629-3p
- hsa-miR-649
- hsa-miR-659-3p
- hsa-miR-802
- hsa-miR-9-3p
- hsa-miR-93-3p
- hsa-miR-941
